Disease: Au-Kline syndrome
Species: Homo sapiens
Database: GenCC gene-disease validity submissions
Identifier: MONDO:0014700

Genes (1):
- HNRNPK (heterogeneous nuclear ribonucleoprotein K): moderate (autosomal dominant, Ambry Genetics); strong (autosomal dominant, Illumina) PMID:24990929 PMID:26173930; strong (autosomal dominant, Labcorp Genetics (formerly Invitae)) PMID:26173930 PMID:26954065; supportive (autosomal dominant, Orphanet) PMID:26173930; 2 more
